Organism: Xenopus laevis
Source: Xenbase phenotype annotations

Genes whose perturbation gives this phenotype (2):
- chd1.L (chromodomain helicase DNA binding protein 1 L homeolog): morpholino injection PMID:32918369
- chd1.S (chromodomain helicase DNA binding protein 1 S homeolog): morpholino injection PMID:32918369

Phenotype: increased apoptosis in tail
An increased occurrence of apoptotic process in tail.
Identifier: XPO:0133944
